Organism: Saccharomyces cerevisiae S288C
Source: Alliance of Genome Resources disease annotations
Evidence codes: IEA electronic annotation

Associated genes (2):
- NPP1 (nucleotide diphosphatase/phosphodiesterase NPP1): implicated via orthology, IEA based on ENPP1 (Hsa)
- NPP2 (nucleotide diphosphatase/phosphodiesterase NPP2): implicated via orthology, IEA based on ENPP1 (Hsa)

Disease: abdominal obesity-metabolic syndrome 1
An abdominal obesity-metabolic syndrome characterized by insulin resistance and hyperinsulinemia, dyslipidemia, essential hypertension, abdominal obesity, glucose intolerance or noninsulin-dependent diabetes mellitus and an increased risk of cardiovascular events.
Identifier: DOID:14221
Synonyms: AOMS1; dysmetabolic syndrome X; metabolic syndrome X
Parent terms: is a abdominal obesity-metabolic syndrome
